phagocytosis, engulfment
Dictyostelium discoideum, Gene Ontology annotations

The internalization of bacteria, immune complexes and other particulate matter or of an apoptotic cell by phagocytosis, including the membrane and cytoskeletal processes required, which involves one of three mechanisms: zippering of pseudopods around a target via repeated receptor-ligand interactions, sinking of the target directly into plasma membrane of the phagocytosing cell, or induced uptake via an enhanced membrane ruffling of the phagocytosing cell similar to macropinocytosis.

Identifier: GO:0006911
Parent terms: is a plasma membrane invagination; part of phagocytosis
Child terms with annotated genes: engulfment of apoptotic cell (4); membrane reorganization involved in phagocytosis, engulfment (1)
Aspect: biological process
Evidence codes: IBA biological aspect of ancestor; IDA direct assay; IGI genetic interaction; IMP mutant phenotype

Genes annotated directly (18):
- cnxA (hypothetical protein): acts upstream of or within, IGI with crtA PMID:11726513
- crtA (hypothetical protein): acts upstream of or within, IGI with cnxA PMID:11726513
- Dd5P4 (RhoGAP domain-containing protein): acts upstream of or within, IMP PMID:17343681
- DDB_G0269934 (Ras GTPase activation domain-containing protein): involved in, IMP PMID:32531280
- DDB_G0271730 (hypothetical protein): involved in, IDA (has input antibacterial agent) PMID:39512784
- DDB_G0279183 (P-type ATPase): involved in, IDA PMID:38017607
- forB (actin binding protein): involved in, IGI with forG PMID:36897976
- forG (actin binding protein): involved in, IMP PMID:27821733
- grlL (G-protein-coupled receptor family 3 protein 11): acts upstream of or within, IMP PMID:26906738
- lmpA (lysosomal integral membrane glycoprotein): involved in, IMP PMID:30054386; IBA
- lmpB (hypothetical protein): involved in, IMP PMID:30054386; IBA
- lmpC (hypothetical protein): involved in, IBA
- myoD (class I myosin): acts upstream of or within, IGI with myoF, myoE PMID:22296834
- myoE (class I myosin): acts upstream of or within, IGI with myoD, myoF PMID:22296834
- myoF (class I myosin): acts upstream of or within, IGI with myoD, myoE PMID:22296834
- myoK (class I myosin): acts upstream of or within, IMP PMID:10652255
- vasP (vasodilator-stimulated phosphoprotein): acts upstream of or within, IMP PMID:35101769
- vatM (vacuolar ATPase transmembrane subunit): acts upstream of or within, IMP PMID:11956322

Further genes annotated to more specific terms (5):
sibC, sibA, tstD, sibB, sibD
